Organism: Caenorhabditis elegans
Source: WormEnrichr library Coexpression Predicted GO Molecular Function 2018
Set type: genes predicted for the term from their co-expression with genes already linked to it

Genes (34):
aap-1, ani-1, apc-17, ced-5, cku-70, clk-2, dhc-1, dna-2, eel-1, F52C6.3, him-1, jmjd-2, klp-19, lat-1, mes-4, met-2, nmat-2, nmy-2, npp-10, pig-1, pole-1, polq-1, rcor-1, rrf-3, scc-1,
scc-3, sin-3, tbck-1, trr-1, tsen-54, unc-71, vab-1, vps-51, zyg-9

Gene list: protein phosphatase binding (GO:0019903)
